Organism: Pseudomonas aeruginosa PAO1
Source: Gene Ontology annotations
Aspect: molecular function
Evidence codes: IEA electronic annotation

Genes annotated directly: enables, IEA (7):
- PA2478
- PA3533 (hypothetical protein)
- ccmG (cytochrome c-type biogenesis protein CcmG)
- dsbA
- PA2477
- PA0953 (thioredoxin)
- dsbC

Further genes annotated to more specific terms (13):
dsbB1, PA4170, trxB1, trxA, dsbB2, trxB2, gor, PA2694, grx, PA1134, dipZ, PA4061, ahpF

GO term: disulfide oxidoreductase activity
Catalysis of the reaction: substrate with reduced sulfide groups = substrate with oxidized disulfide bonds.
Identifier: GO:0015036
Synonyms: disulphide oxidoreductase activity
Parent terms: is a oxidoreductase activity, acting on a sulfur group of donors
Child terms with annotated genes: protein-disulfide reductase activity (14); glutathione disulfide oxidoreductase activity (2)
